# microtubule sliding

Organism: Bos taurus
Source: Gene Ontology annotations
Aspect: biological process
Evidence codes: IEA electronic annotation

The movement of one microtubule along another microtubule.

Genes annotated directly (1):
- PAFAH1B1 (platelet activating factor acetylhydrolase 1b regulatory subunit 1): involved in, IEA

Identifier: GO:0051012
Synonyms: microtubule translocation
Parent terms: is a microtubule-based movement
